regulation of Fas signaling pathway
Macaca mulatta, Gene Ontology annotations

Any process that modulates the frequency, rate or extent of Fas signaling pathway.

Identifier: GO:1902044
Synonyms: regulation of Apo-1 signaling pathway; regulation of CD95 signaling pathway; regulation of Fas receptor signaling pathway; regulation of FasR signaling pathway
Parent terms: is a regulation of signal transduction
Regulates: regulates Fas signaling pathway
Child terms with annotated genes: negative regulation of Fas signaling pathway (1)
Aspect: biological process
Evidence codes: IEA electronic annotation

Genes annotated directly (2):
- SP100 (SP100 nuclear antigen): involved in, IEA
- ZDHHC7 (zinc finger DHHC-type palmitoyltransferase 7): involved in, IEA

Further genes annotated to more specific terms (1):
TMBIM1
